Factor: Hr39 (Hormone receptor-like in 39)
Species: Drosophila melanogaster
Database: ChIP-Atlas target genes
Method: ChIP-seq peaks within 1 kb of the transcription start site, averaged over public experiments; at most 1,000 genes are listed

Genes ranked by mean peak score (264):
ORY, Hakai, ctrip, kay, CG42544, yata, ATPsyngamma, stumps, Osi17, Lim3, fdl, meso18E, TRAM, CG14892, scaf, Sgs3, CG7512, Mbs, CG4404, CG43711, babo, Tom7, CG6106, pk, CG12828,
dnc, numb, RpS28-like, Gr21a, CG13947, ss, mRpS18B, Kua, CG4020, His4:CG33909, His4:CG33905, His4:CG33903, His4:CG33901, His4:CG33889, His4:CG33887, His4:CG33885, His4:CG33883, His4:CG31611, His3:CG33866, His3:CG33863, His3:CG33860, His3:CG33857, His3:CG33854, His3:CG33851, His3:CG33848,
His3:CG33845, His3:CG33842, His3:CG33839, His3:CG33836, His3:CG33833, His3:CG33830, His3:CG33827, His3:CG33824, His3:CG33821, His3:CG33818, His3:CG33815, His3:CG33812, His3:CG33809, His3:CG33806, His3:CG33803, His3:CG31613, SteXh:CG42398, sfl, sdt, Vps8, beat-IIa, TyrR, vsg, SH3PX1, Mob2,
CG7394, Trf2, CG17698, L, CG33170, CG14448, His2B:CG33910, His2B:CG33908, His2B:CG33906, His2B:CG33902, His2B:CG33900, His2B:CG33888, His2B:CG33886, His2B:CG33884, His2B:CG33880, His2B:CG33878, His2B:CG33870, His2B:CG17949, z, hog, boi, Snoo, CkIIbeta, CG44001, CG44000,
CG33995, CG31650, CG42249, Acsf2, dpr8, TAF1C-like, MESK2, Cp38, CG33946, fne, pHCl-1, HmgD, Pits, Oseg5, Lime, peo, CG18754, His2A:CG33829, His2A:CG33826, His2A:CG33823, His2A:CG33820, His2A:CG33817, His2A:CG33814, His2A:CG33808, His2A:CG31618,
eIF3g1, oc, Gel, CG3842, shakB, Moe, CG3744, CG31381, CG11089, term, sl, bs, His2B:CG33868, His2A:CG33865, His2A:CG33862, His2A:CG33850, His2A:CG33847, His2A:CG33844, His2A:CG33841, His2A:CG33838, His2A:CG33835, His2A:CG33832, Hr3, CG46321, His2B:CG33904,
His2B:CG33898, His2B:CG33896, His2B:CG33894, His2B:CG33892, His2B:CG33890, aqrs, His4:CG33881, His4:CG33879, His4:CG33877, His4:CG33869, Or67a, CG9689, CG9686, alpha4GT2, Mst57Da, mamo, Muc96D, Hsp60D, kairos, CG6023, Maf1, His1:CG33864, His1:CG33849, His1:CG33846, His1:CG33843,
His1:CG33840, His1:CG33837, His1:CG33801, CG42336, CG1092, His4:CG33899, His4:CG33897, His4:CG33895, His4:CG33893, His4:CG33891, Alk, His4:CG33907, His4:CG33875, His4:CG33873, His4:CG33871, sif, Abl, CG13473, His2B:CG33882, His2B:CG33876, His2B:CG33874, His2B:CG33872, CG42809, Cyp6a8, ebd1,
CG44666, His1:CG33813, His1:CG31617, Muc26B, CG46298, CG43201, CG43178, CG43171, CG34227, CG32444, MFS9, CG12680, l(2)41Ab, TM4SF, Ebp, CG17493, Gas8, His2A:CG33859, His2A:CG33856, His2A:CG33853, CG12885, CG14187, Cyp317a1, CG14692, Naa30A,
CG11409, CG11360, Gnpnat, Fib, CG33062, CG3085, Papss, CG33500, su(w[a]), Svil, CG7900, MED26, CG3894, CG12848, CG6295, CG1077, Ogdh, stol, lcs, Cyp6a14, CG12679, Pde1c, CG43110, lab, Sirt1,
SNF4Agamma, Parp1, Frl, DnaJ-H, CG4438, CG13739, CG13484, Bin1, CG10887, CG12446, Hr4, CHKov1, Obp18a, dpr3
